# nucleotide-binding oligomerization domain containing 1 signaling pathway (GO:0070427)

Organism: Mus musculus
Source: miEAA, GO Annotations indirect mature

microRNAs (26):
mmu-let-7e-5p mmu-miR-150-5p mmu-miR-182-5p mmu-miR-188-3p mmu-miR-1b-5p mmu-miR-203-3p mmu-miR-26a-5p mmu-miR-27a-3p mmu-miR-297b-3p mmu-miR-3057-3p mmu-miR-3097-5p mmu-miR-425-5p mmu-miR-466a-3p mmu-miR-466b-3p mmu-miR-466c-3p mmu-miR-466d-3p mmu-miR-466e-3p mmu-miR-466f-3p mmu-miR-466l-3p mmu-miR-466m-3p mmu-miR-466n-3p mmu-miR-466o-3p mmu-miR-466p-3p mmu-miR-467g mmu-miR-669f-3p
mmu-miR-669m-3p
